Organism: Homo sapiens
Source: Harmonizome dataset GO Biological Process Annotations 2023
Set type: biological process
Association: gene-biological process associations from curated gene annotations
Measurement: association by literature curation

Genes (10):
APP ADGRB3 C3 SCARF1 RND1 C1QA EPHA8 ANKS1A CX3CL1 FARP2

Gene list: neuron remodeling
The developmentally regulated remodeling of neuronal projections such as pruning to eliminate the extra dendrites and axons projections set up in early stages of nervous system development. (Gene Ontology, GO_0016322)
Link: http://amigo.geneontology.org/amigo/term/GO_0016322
